Organism: Homo sapiens
Source: DisGeNET, all sources
Class: Finding

Score 0.1 to 0.3 (32):
BMP4 CDC42 CTNNB1 DHCR7 SLC26A2 FANCB FLNA GATA4 HNRNPK HOXA13 MGAT2 KMT2A NFIX RAD21 TFAP2A UBA1 ZIC3 SMC1A TP63 SMC3 NOG CRIPT EIF4A3 NIPBL SIN3A
ANKRD11 PTRH2 SETD5 HDAC8 ZC4H2 B3GLCT ESCO2

Disease: Proximal placement of thumb
UMLS: C1865572
